MINAPRINE
Homo sapiens, Enrichr library DGIdb Drug Targets 2024

Set type: protein targets of a drug or compound
Resource: https://dgidb.org/

Genes (9):
ACHE, CHRM1, DRD1, DRD2, HTR2A, HTR2B, HTR2C, MAOA, SLC6A4
